Gene list: Hidrotic Ectodermal Dysplasia
Species: Homo sapiens
Database: Harmonizome dataset DisGeNET Gene-Disease Associations
Link: https://www.disgenet.org/browser/0/1/0/C0162361
Set type: disease
Association: gene-disease associations curated from genetic association studies
Measurement: genetic association by data aggregation from genome-wide association and other genetic association studies

Genes (8):
- TUBA3C (tubulin alpha 3c)
- ATP6V1B2 (ATPase H+ transporting V1 subunit B2)
- TUBA3D (tubulin alpha 3d)
- BMS1 (BMS1 ribosome biogenesis factor)
- GJB6 (gap junction protein beta 6)
- GJB2 (gap junction protein beta 2)
- ITGB4 (integrin subunit beta 4)
- RHOA (ras homolog family member A)
